# cervical dorsal root ganglion Nav1.9 neuron, peripheral nervous system

Organism: Homo sapiens
Source: Human Reference Atlas ASCT+B tables
Organ: peripheral nervous system
References: Waxman (2014) http://dx.doi.org/10.1038/nn.3602; http://dx.doi.org/10.1038/nn.3602; Dib-Hajj (2002) http://dx.doi.org/10.1016/S0166-2236(02)02150-1; http://dx.doi.org/10.1016/S0166-2236(02)02150-1; Haberberger (2019) https://doi.org/10.3389/fncel.2019.00271

Protein markers (1):
SCN11A

Located in: Cervical dorsal root ganglion
